# myosin II complex

Organism: Sus scrofa
Source: Gene Ontology annotations
Aspect: cellular component
Evidence codes: IBA biological aspect of ancestor; IEA electronic annotation

A myosin complex containing two class II myosin heavy chains, two myosin essential light chains and two myosin regulatory light chains. Also known as classical myosin or conventional myosin, the myosin II class includes the major muscle myosin of vertebrate and invertebrate muscle, and is characterized by alpha-helical coiled coil tails that self assemble to form a variety of filament structures.

Genes annotated directly (1):
- MYH9 (myosin heavy chain 9): part of, IBA; IEA

Genes annotated directly: part of, IBA (18):
- A0A8W4FFN5
- A0A8W4FN58
- CETN3 (centrin 3)
- MYH1 (myosin, heavy chain 1, skeletal muscle, adult)
- MYH11 (myosin heavy chain 11)
- MYH13 (myosin heavy chain 13)
- MYH2 (myosin, heavy chain 2, skeletal muscle, adult)
- MYH3 (myosin heavy chain 3)
- MYH4 (myosin, heavy chain 4, skeletal muscle)
- MYH7 (myosin heavy chain 7)
- MYH7B (myosin heavy chain 7B)
- MYH8 (myosin heavy chain 8)
- MYL3 (myosin light chain 3)
- MYL4 (myosin light chain 4)
- MYL6 (myosin light chain 6)
- MYL9 (myosin light chain 9)
- MYO18A (myosin XVIIIA)
- MYO18B (myosin XVIIIB)

Identifier: GO:0016460
Parent terms: is a myosin complex
Child terms with annotated genes: muscle myosin complex (2)
